Organism: Homo sapiens
Source: miEAA, GO Annotations indirect mature

microRNAs (21):
- hsa-miR-208b-5p
- hsa-miR-556-5p
- hsa-miR-660-3p
- hsa-miR-8055
- hsa-miR-6791-3p
- hsa-miR-26b-5p
- hsa-miR-4503
- hsa-miR-6792-5p
- hsa-miR-4279
- hsa-miR-1976
- hsa-miR-6747-3p
- hsa-miR-6727-3p
- hsa-miR-5571-5p
- hsa-miR-1914-5p
- hsa-miR-6858-3p
- hsa-miR-125b-5p
- hsa-miR-4722-3p
- hsa-miR-4735-5p
- hsa-miR-6829-3p
- hsa-miR-208a-5p
- hsa-miR-6807-5p

microRNA set: 3 iron, 4 sulfur cluster binding (GO:0051538)
